Phenotype: thermotolerance increased
Species: Caenorhabditis elegans
Database: WormBase phenotype annotations
Description: Animals are able to survive for longer periods at temperatures above standard culture temperatures than control animals.
Identifier: WBPhenotype:0000295
Parent terms: is a organism temperature response variant

Genes whose perturbation gives this phenotype (31):
- aap-1 (SH2 domain-containing protein): (allele) WBPaper00005729
- age-1 (Phosphatidylinositol 3-kinase age-1): (allele) WBPaper00032232
- asps-1 (TUG ubiquitin-like domain-containing protein): (allele) WBPaper00040582
- cku-70 (Ku domain-containing protein): (RNAi) WBPaper00026717
- cyp-37A1 (CYtochrome P450 family): (allele) WBPaper00052843
- daf-18 (Phosphatidylinositol 3,4,5-trisphosphate 3-phosphatase and dual-specificity protein phosphatase daf-18): (RNAi) WBPaper00032946
- daf-2 (Insulin-like receptor subunit beta;Protein kinase domain-containing protein;receptor protein-tyrosine kinase): (allele) WBPaper00035504; (RNAi) WBPaper00037147
- daf-41 (Co-chaperone protein daf-41): (allele) WBPaper00046600
- daf-7 (Dauer larva development regulatory growth factor daf-7): (allele) WBPaper00038374
- ddl-1 (WASH complex subunit homolog 3): (RNAi) WBPaper00040689
- ddl-2 (WASH complex subunit homolog 1): (RNAi) WBPaper00040689
- egl-18 (Putative transcription factor egl-18): (RNAi) WBPaper00032062
- egl-9 (Hypoxia-inducible factor prolyl hydroxylase): (allele) WBPaper00035580
- eif-2Bdelta (Translation initiation factor eIF2B subunit delta): (RNAi) WBPaper00032136
- hif-1 (Hypoxia-inducible factor 1;PAS domain-containing protein): (allele) WBPaper00035580
- hsb-1 (Heat shock factor-binding protein 1): (allele) WBPaper00003137
- icd-1 (Transcription factor BTF3 homolog): (RNAi) WBPaper00041512
- icd-2 (Nascent polypeptide-associated complex subunit alpha): (RNAi) WBPaper00041512
- impt-1 (Protein IMPACT homolog): (allele) WBPaper00050240; (RNAi) WBPaper00050240
- metl-5 (rRNA N(6)-adenosine-methyltransferase metl-5): (allele) WBPaper00059765
- mir-34 (ncRNA): (allele) WBPaper00040404
- pals-22 (Retrotrans_gag domain-containing protein): (allele) WBPaper00053300
- pat-4 (Integrin-linked protein kinase homolog pat-4): (RNAi) WBPaper00044579
- phb-1 (Mitochondrial prohibitin complex protein 1): (RNAi) WBPaper00035277
- phb-2 (Mitochondrial prohibitin complex protein 2): (RNAi) WBPaper00035277
- pptr-1 (Serine/threonine-protein phosphatase 2A regulatory subunit pptr-1): (RNAi) WBPaper00032946
- sam-4 (BLOC-1-related complex subunit 5): (RNAi) WBPaper00040689
- tax-2 (Cyclic nucleotide-binding domain-containing protein): (allele) WBPaper00060588
- tax-4 (Cyclic nucleotide-gated channel): (allele) WBPaper00060588
- tra-1 (Sex-determining transformer protein 1): (allele) WBPaper00064354
- trx-2 (Thioredoxin;putative thioredoxin-2): (allele) WBPaper00040582
